hydrarthrosis
Homo sapiens, Harmonizome dataset DISEASES Text-mining Gene-Disease Association Evidence Scores

Set type: disease
Association: gene-disease associations from automated text-mining of biomedical literature
Measurement: association by text-mining

Genes (9):
RBBP9 AQP9 AQP1 MEFV AQP3 IL1RN MMP3 PRTN3 CXCL8
